Organism: Homo sapiens
Source: miEAA, miRWalk GO mature

microRNAs (16):
hsa-miR-92a-3p, hsa-miR-96-5p, hsa-let-7b-5p, hsa-miR-320a-3p, hsa-miR-92b-3p, hsa-miR-124-3p, hsa-miR-30a-5p, hsa-miR-652-3p, hsa-miR-17-3p, hsa-miR-632, hsa-miR-155-5p, hsa-miR-340-3p, hsa-miR-196a-5p, hsa-miR-340-5p, hsa-miR-26b-5p, hsa-miR-335-5p

microRNA set: GO0004602 glutathione peroxidase activity
